Structure: professional antigen presenting cell
Species: Danio rerio
Database: Alliance of Genome Resources curated wild-type expression
Description: A cell capable of processing and presenting lipid and protein antigens to T cells in order to initiate an immune response.
Identifier: ZFA:0009088
Synonyms: APC
Parent terms: is a leukocyte
Child terms with annotated genes: macrophage (61); dendritic cell (6); monocyte (7)
Aspect: zebrafish anatomy

Genes expressed here (1):
- cd209 (CD209 molecule): (Adult, expression assay) PMID:19890038

Further genes annotated to more specific terms (68):
- pycard (PYD and CARD domain containing)
- lgals9l1 (lectin, galactoside-binding, soluble, 9 (galectin 9)-like 1)
- lta4h (leukotriene A4 hydrolase)
- gcm2 (GCM transcription factor 2)
- spi1b (Spi-1 proto-oncogene b)
- mmp13a.1 (matrix metallopeptidase 13a, tandem duplicate 1)
- havcr1 (hepatitis A virus cellular receptor 1)
- pgd (phosphogluconate dehydrogenase)
- si:ch73-208g10.1 (si:ch73-208g10.1)
- lgals3bp.1 (galectin 3 binding protein, tandem duplicate 1)
- sla1a (Src like adaptor 1a)
- csf3a (colony stimulating factor 3 (granulocyte) a)
- si:ch211-197h24.9 (si:ch211-197h24.9)
- rhof (ras homolog family member F)
- cxcr3.2 (C-X-C motif chemokine receptor 3, tandem duplicate 2)
- csf1rb (colony stimulating factor 1 receptor, b)
- cebpb (CCAAT enhancer binding protein beta)
- ctsz (cathepsin Z)
- dock2 (dedicator of cytokinesis 2)
- coro1a (coronin 1A)
- mafbb (v-maf avian musculoaponeurotic fibrosarcoma oncogene homolog Bb)
- tcirg1b (T cell immune regulator 1, ATPase H+ transporting V0 subunit a3b)
- lyz (lysozyme)
- csf3r (colony stimulating factor 3 receptor)
- hsd3b7 (hydroxy-delta-5-steroid dehydrogenase, 3 beta- and steroid delta-isomerase)
- prdx5 (peroxiredoxin 5)
- gpr84 (G protein-coupled receptor 84)
- ctsc (cathepsin C)
- nrros (negative regulator of reactive oxygen species)
- mfap4.2 (microfibril associated protein 4, tandem duplicate 2)
- dram1 (DNA damage regulated autophagy modulator 1)
- lcp1 (lymphocyte cytosolic protein 1 (L-plastin))
- cxcr3.1 (C-X-C motif chemokine receptor 3, tandem duplicate 1)
- il12ba (interleukin 12Ba)
- fermt3a (FERM domain containing kindlin 3a)
- cebp1 (CCAAT/enhancer binding protein (C/EBP) 1)
- ptpn6 (protein tyrosine phosphatase non-receptor type 6)
- gsr (glutathione-disulfide reductase)
- ctss2.2 (cathepsin S, ortholog 2, tandem duplicate 2)
- rhogb (ras homolog family member Gb)
- ikzf1 (IKAROS family zinc finger 1 (Ikaros))
- cd74a (CD74 molecule, major histocompatibility complex, class II invariant chain a)
- cd83 (CD83 molecule)
- ctsba (cathepsin Ba)
- clic2 (CLIC family member 2)
- zgc:152830 (zgc:152830)
- drl (draculin)
- ncf1 (neutrophil cytosolic factor 1)
- mpeg1.1 (macrophage expressed 1, tandem duplicate 1)
- pls1 (plastin 1 (I isoform))
- ly75 (lymphocyte antigen 75)
- emilin2a (elastin microfibril interfacer 2a)
- mmp9 (matrix metallopeptidase 9)
- cebpa (CCAAT enhancer binding protein alpha)
- adam8a (ADAM metallopeptidase domain 8a)
- mpp1 (MAGUK p55 scaffold protein 1)
- csf1ra (colony stimulating factor 1 receptor, a)
- itm2bb (integral membrane protein 2Bb)
- dhrs9 (dehydrogenase/reductase 9)
- mfap4.13 (microfibril associated protein 4, tandem duplicate 13)
- lygl1 (lysozyme g-like 1)
- samsn1a (SAM domain, SH3 domain and nuclear localisation signals 1a)
- adora2aa (adenosine A2a receptor a)
- mpx (myeloid-specific peroxidase)
- irf8 (interferon regulatory factor 8)
- apoeb (apolipoprotein Eb)
- cd86 (CD86 molecule)
- mfap4.1 (microfibril associated protein 4, tandem duplicate 1)
